GO term: oxoacid metabolic process
Species: Drosophila melanogaster
Database: Gene Ontology annotations
Description: The chemical reactions and pathways involving any oxoacid; an oxoacid is a compound which contains oxygen, at least one other element, and at least one hydrogen bound to oxygen, and which produces a conjugate base by loss of positive hydrogen ion(s) (hydrons).
Identifier: GO:0043436
Synonyms: keto acid metabolic process; keto acid metabolism; ketoacid metabolic process; ketoacid metabolism; oxo acid metabolic process; oxo acid metabolism
Parent terms: is a small molecule metabolic process
Child terms with annotated genes: carboxylic acid metabolic process (336); 3'-phosphoadenosine 5'-phosphosulfate metabolic process (1)
Aspect: biological process
Further genes annotated only to more specific terms: 336
Evidence codes: IEA electronic annotation

Genes annotated directly (1):
- Gs2 (Glutamine synthetase 2): involved in, IEA
